# ICD10:H312

Organism: Homo sapiens
Source: DISEASES (Jensen lab), knowledge channel; confidence from 1 to 5

Genes annotated directly (1):
- CHM (CHM Rab escort protein): confidence 5, MedlinePlus
